Relations of Homo sapiens SMARCC1 in curated interaction databases, through Pathway Commons

SMARCC1 interacts with ACTA1 (HPRD) [PMID 11780067]; ACTB (BioGRID/HPRD) [PMID 11078522, 35271311, 35831314]; ACTC1 (BioGRID) [PMID 30890647]; ACTG1 (BioGRID) [PMID 35271311, 35831314]; ACTL6A (IntAct/BioGRID/HPRD) [PMID 11078522, 11734557, 11780067, 12665591, 12837248, 21699904 and 6 more]; ADAMTSL4 (IntAct/BioGRID) [PMID 25416956, 32296183]; ADARB1 (BioGRID) [PMID 32433965]; ADD1 (BioGRID) [PMID 17074803]; AKT1 (BioGRID) [PMID 16568092, 34941261]; AMOTL1 (HPRD) [PMID 16055720]; AMPD2 (BioGRID) [PMID 35831314]; ANAPC10 (HPRD) [PMID 16055720]; APBB1 (HPRD) [PMID 16055720]; APEX1 (BioGRID) [PMID 34079125]; AR (IntAct/BioGRID) [PMID 14966121, 15923603, 28611094, 33640491, 34585037, 35785414]; ARC (HPRD) [PMID 11780067]; ARF6 (IntAct) [PMID 17353931]; ARHGAP24 (BioGRID) [PMID 36168627]; ARHGEF7 (BioGRID) [PMID 35831314]; ARID1A (IntAct/BioGRID/HPRD) [PMID 9584200, 12665591, 12837248, 15170388, 16055720, 16230384 and 11 more]; ARID1B (IntAct/BioGRID) [PMID 15170388, 16230384, 20086098, 21118156, 22939629, 24421395 and 4 more]; ARID2 (IntAct/DIP/BioGRID) [PMID 15985610, 20130577, 24421395, 24981860, 35831314]; ARID4B (BioGRID) [PMID 35831314]; ASCL1 (IntAct) [PMID 36931659]; ASF1A (BioGRID) [PMID 23602572].
SMARCC1 interacts with ATF1 (BioGRID) [PMID 30962207]; ATF4 (IntAct) [PMID 20111005]; ATG16L1 (BioGRID) [PMID 30196744]; AURKB (BioGRID) [PMID 23443559]; BAZ1B (BioGRID/HPRD) [PMID 12837248, 22939629, 35831314]; BCL7A (IntAct/BioGRID) [PMID 24981860, 26344197, 28514442, 33961781]; BCL7B (BioGRID) [PMID 24981860]; BCL7C (IntAct/BioGRID) [PMID 18809673, 24981860, 26344197, 28514442, 33961781]; BICRA (BioGRID) [PMID 24981860, 29374058]; BIRC3 (BioGRID) [PMID 30948266]; BMI1 (BioGRID) [PMID 24457600]; BRCA1 (BioGRID) [PMID 10943845, 26831064]; BRD2 (BioGRID) [PMID 30554943, 31753913]; BRD3 (BioGRID) [PMID 30554943]; BRD4 (BioGRID) [PMID 29374058, 30554943, 32416067]; BRD7 (DIP/BioGRID) [PMID 18809673, 20130577, 24981860, 30940648, 35271311, 35831314]; BRD9 (BioGRID) [PMID 24981860, 31753913, 35271311]; BRDT (BioGRID) [PMID 30554943]; BZW1 (BioGRID) [PMID 35831314]; C19orf33 (BioGRID) [PMID 35831314]; C1orf131 (BioGRID) [PMID 26472760]; C9orf78 (BioGRID) [PMID 35241646]; CAD (HPRD) [PMID 16055720]; CAND1 (IntAct/BioGRID) [PMID 21145461]; CAPRIN1 (BioGRID) [PMID 35831314].
SMARCC1 interacts with CAPZB (BioGRID) [PMID 35271311]; CARM1 (IntAct/BioGRID) [PMID 14729568, 24434208, 35831314]; CCNC (HPRD) [PMID 9710619]; CCNE1 (BioGRID/HPRD) [PMID 9891079]; CCNF (BioGRID) [PMID 36114006]; CCNH (BioGRID) [PMID 35831314]; CCT2 (HPRD) [PMID 16055720]; CCT4 (HPRD) [PMID 16055720]; CCT7 (HPRD) [PMID 16055720]; CDC5L (IntAct) [PMID 20467437]; CDK8 (BioGRID/HPRD) [PMID 9710619]; CEBPB (BioGRID/HPRD) [PMID 10619021, 22242598]; CENPA (BioGRID) [PMID 34079125]; CFDP1 (HPRD) [PMID 16055720]; CFP (IntAct/BioGRID) [PMID 32296183]; CHAF1A (BioGRID/HPRD) [PMID 12837248, 35831314]; CHD3 (BioGRID) [PMID 28977666, 35831314]; CHD4 (BioGRID) [PMID 11003653, 16217013, 22939629, 28977666, 32744500, 35831314]; CHD7 (IntAct/DIP/BioGRID) [PMID 20130577]; CHD8 (IntAct) [PMID 25894978]; CHTF18 (HPRD) [PMID 16055720]; CIC (BioGRID) [PMID 29844126]; CIDEB (IntAct/BioGRID) [PMID 32296183]; CIT (BioGRID) [PMID 31586073]; COPS3 (BioGRID) [PMID 35831314].
SMARCC1 interacts with CPSF1 (HPRD) [PMID 16055720]; CPSF2 (BioGRID) [PMID 35831314]; CPSF6 (BioGRID/HPRD) [PMID 16055720, 26344197]; CREBBP (BioGRID) [PMID 35831314]; CSAG1 (IntAct) [PMID 32761762]; CSAG2 (IntAct) [PMID 32761762]; CSAG3 (IntAct) [PMID 32761762]; CUL3 (IntAct/BioGRID) [PMID 21145461, 35563538]; CUL4B (BioGRID) [PMID 28225217]; CYSRT1 (IntAct/BioGRID) [PMID 32296183]; DCTN2 (BioGRID) [PMID 26344197]; DCTN4 (BioGRID) [PMID 35831314]; DDIT3 (BioGRID) [PMID 30962207]; DDX39B (BioGRID) [PMID 35831314]; DDX3X (HPRD) [PMID 16055720]; DEK (BioGRID) [PMID 35831314]; DHX30 (HPRD) [PMID 16055720]; DIAPH1 (HPRD) [PMID 16055720]; DNAJA1 (BioGRID) [PMID 35831314]; DNAJA2 (BioGRID) [PMID 35831314]; DNAJC7 (BioGRID) [PMID 35831314]; DPF1 (IntAct/BioGRID) [PMID 22334708, 24981860, 33961781]; DPF2 (IntAct/BioGRID) [PMID 20460684, 22334708, 24981860, 26186194, 26344197, 28514442 and 5 more]; DPF3 (IntAct/BioGRID) [PMID 18765789, 22334708, 24981860, 26186194, 26344197, 28514442 and 2 more]; DRAP1 (BioGRID) [PMID 35831314].
SMARCC1 interacts with E2F1 (HPRD) [PMID 17255939]; E2F4 (BioGRID/HPRD) [PMID 17255939, 35253629]; E2F5 (HPRD) [PMID 17255939]; E2F6 (BioGRID) [PMID 23082233]; EED (BioGRID) [PMID 24457600]; EFTUD2 (BioGRID) [PMID 28515276, 35831314]; ELAVL1 (BioGRID) [PMID 19322201]; EMD (BioGRID) [PMID 17620012]; EML4 (BioGRID) [PMID 35831314]; EP300 (BioGRID) [PMID 30110629, 35831314]; EPAS1 (BioGRID) [PMID 23275444]; EPRS1 (HPRD) [PMID 16055720]; ERG (IntAct/BioGRID) [PMID 35140242]; ETS1 (IntAct/BioGRID) [PMID 35140242]; EWSR1 (BioGRID) [PMID 24999758, 30962207]; EZH2 (BioGRID) [PMID 27634302, 28068325]; FANCA (HPRD) [PMID 11726552]; FLI1 (BioGRID) [PMID 30962207]; FLII (BioGRID) [PMID 35831314]; FMO2 (BioGRID) [PMID 22242598]; FNBP1 (BioGRID) [PMID 35831314]; FOS (IntAct/BioGRID) [PMID 25609649, 35140242]; FUBP1 (BioGRID) [PMID 26344197]; FUBP3 (BioGRID) [PMID 26344197]; FUS (BioGRID) [PMID 30962207].
SMARCC1 interacts with FZR1 (BioGRID) [PMID 33306668]; GABARAPL2 (IntAct) [PMID 20562859]; GAS7 (HPRD) [PMID 16055720]; GATA1 (BioGRID) [PMID 11018012]; GATA2 (IntAct/BioGRID) [PMID 35140242]; GATA3 (IntAct/BioGRID) [PMID 35140242]; GATA4 (BioGRID) [PMID 35182466]; GATAD2B (BioGRID) [PMID 35831314]; GCM1 (IntAct/BioGRID) [PMID 35140242]; GLDC (BioGRID) [PMID 34244482]; GLRA1 (IntAct) [PMID 12917342]; GLRX3 (IntAct/BioGRID) [PMID 32296183]; GOLGA3 (BioGRID) [PMID 35831314]; GOLGA4 (BioGRID) [PMID 35831314]; GPS1 (BioGRID) [PMID 35831314]; GRB2 (IntAct) [PMID 17474147]; GSTO2 (IntAct/BioGRID) [PMID 32296183]; GTF2A1 (HPRD) [PMID 11780067]; GTF2B (HPRD) [PMID 11780067]; GTF2E1 (BioGRID/HPRD) [PMID 11780067, 35831314]; GTF2E2 (HPRD) [PMID 11780067]; GTF2F1 (BioGRID/HPRD) [PMID 11780067, 35831314]; GTF2H4 (HPRD) [PMID 11780067]; H2AX (BioGRID) [PMID 28242625]; H2AZ1 (BioGRID) [PMID 28242625, 35271311].
SMARCC1 interacts with H2BC10 (BioGRID) [PMID 34079125]; H2BC21 (BioGRID) [PMID 35271311]; H2BC4 (BioGRID) [PMID 34079125]; H2BC6 (BioGRID) [PMID 34079125]; H2BC7 (BioGRID) [PMID 34079125]; H2BC8 (BioGRID) [PMID 34079125]; H3-3A (BioGRID) [PMID 36089195]; H3-3B (BioGRID) [PMID 36089195]; H3C1 (BioGRID) [PMID 26527279, 36089195]; H3C10 (BioGRID) [PMID 26527279, 36089195]; H3C11 (BioGRID) [PMID 26527279, 36089195]; H3C12 (BioGRID) [PMID 26527279, 36089195]; H3C2 (BioGRID) [PMID 26527279, 36089195]; H3C3 (BioGRID) [PMID 26527279, 36089195]; H3C4 (BioGRID) [PMID 26527279, 36089195]; H3C6 (BioGRID) [PMID 26527279, 36089195]; H3C7 (BioGRID) [PMID 26527279, 36089195]; H3C8 (BioGRID) [PMID 26527279, 36089195]; H4C1 (BioGRID) [PMID 30804502]; H4C11 (BioGRID) [PMID 30804502]; H4C12 (BioGRID) [PMID 30804502]; H4C13 (BioGRID) [PMID 30804502]; H4C14 (BioGRID) [PMID 30804502]; H4C15 (BioGRID) [PMID 30804502]; H4C16 (BioGRID) [PMID 30804502].
SMARCC1 interacts with H4C2 (BioGRID) [PMID 30804502]; H4C3 (BioGRID) [PMID 30804502]; H4C4 (BioGRID) [PMID 30804502]; H4C5 (BioGRID) [PMID 30804502]; H4C6 (BioGRID) [PMID 30804502]; H4C8 (BioGRID) [PMID 30804502]; H4C9 (BioGRID) [PMID 30804502]; HDAC1 (BioGRID/HPRD) [PMID 11784859, 17255939, 22939629, 35831314]; HDAC2 (BioGRID/HPRD) [PMID 11784859, 15696166, 17255939, 35831314]; HDAC3 (HPRD) [PMID 11013263, 17255939]; HDAC6 (IntAct/BioGRID) [PMID 23752268]; HDGFL2 (BioGRID) [PMID 33961781]; HDLBP (BioGRID) [PMID 36244648]; HEXIM1 (BioGRID) [PMID 29845934]; HIRA (BioGRID) [PMID 23602572]; HMGA1 (BioGRID) [PMID 35271311]; HNF1B (IntAct/BioGRID) [PMID 35140242]; HNF4A (IntAct/BioGRID) [PMID 35140242]; HNRNPC (BioGRID) [PMID 16217013, 35831314]; HNRNPD (BioGRID) [PMID 26318153]; HNRNPK (HPRD) [PMID 16055720]; HNRNPL (HPRD) [PMID 16055720]; HNRNPU (HPRD) [PMID 16055720]; HSP90B1 (BioGRID) [PMID 11726552]; HSPA1A (BioGRID) [PMID 32687490].
SMARCC1 interacts with HSPA1B (BioGRID) [PMID 32687490]; HSPA7 (BioGRID) [PMID 32687490]; IFI16 (BioGRID) [PMID 31665637]; IFITM3 (HPRD) [PMID 16055720]; IKBKB (IntAct) [PMID 14743216]; IKBKE (IntAct) [PMID 17353931]; IKZF1 (BioGRID) [PMID 35583604]; IKZF3 (BioGRID) [PMID 35583604]; ING1 (BioGRID/HPRD) [PMID 11784859, 35831314]; ING2 (BioGRID) [PMID 16387653]; ITCH (BioGRID/HPRD) [PMID 16055720]; JUN (IntAct/BioGRID) [PMID 25609649]; KAT5 (HPRD) [PMID 17255939]; KDM1A (IntAct/BioGRID) [PMID 22939629, 26344197, 28420882, 35831314]; KHSRP (BioGRID) [PMID 26344197]; KLF1 (BioGRID/HPRD) [PMID 11018012]; KMT2A (BioGRID) [PMID 12453419]; KPNA2 (BioGRID) [PMID 33961781, 35831314]; KPNA4 (BioGRID) [PMID 35271311]; KRTAP13-3 (IntAct/BioGRID) [PMID 32296183]; KRTAP19-2 (IntAct/BioGRID) [PMID 32296183]; KRTAP21-2 (IntAct/BioGRID) [PMID 32296183]; KRTAP22-1 (BioGRID) [PMID 32296183]; KRTAP26-1 (IntAct/BioGRID) [PMID 32296183]; KRTAP3-1 (IntAct/BioGRID) [PMID 32296183].
SMARCC1 interacts with KRTAP3-2 (IntAct/BioGRID) [PMID 32296183]; KRTAP3-3 (IntAct/BioGRID) [PMID 32296183]; KRTAP6-1 (IntAct/BioGRID) [PMID 32296183]; KRTAP6-2 (IntAct/BioGRID) [PMID 32296183]; KRTAP6-3 (BioGRID) [PMID 32296183]; KRTAP7-1 (IntAct/BioGRID) [PMID 32296183]; LARP7 (BioGRID) [PMID 29845934]; LATS1 (BioGRID) [PMID 35941108]; LBX1 (HPRD) [PMID 11078522, 12665591, 17255939]; LEFTY2 (HPRD) [PMID 12665591]; LHX2 (IntAct/BioGRID) [PMID 35140242]; LIN28A (IntAct) [PMID 34816099]; LMNB1 (BioGRID) [PMID 35831314]; LRP2BP (IntAct/BioGRID) [PMID 32296183]; LRRFIP1 (BioGRID) [PMID 35831314]; LRRK2 (IntAct) [PMID 31046837]; MACROH2A1 (BioGRID) [PMID 28242625]; MAP1LC3B (BioGRID) [PMID 31006538]; MBD2 (BioGRID) [PMID 35831314]; MBD3 (BioGRID) [PMID 35831314]; MCPH1 (BioGRID) [PMID 19525936]; MDC1 (IntAct/BioGRID) [PMID 26344197, 29656893]; MECP2 (HPRD) [PMID 15696166]; MED1 (HPRD) [PMID 11780067]; MED21 (HPRD) [PMID 9710619, 11780067].
SMARCC1 interacts with MEPCE (BioGRID) [PMID 29845934]; MESD (BioGRID) [PMID 26344197]; METTL13 (BioGRID) [PMID 26344197]; MGAT5B (BioGRID) [PMID 32296183]; MLLT1 (BioGRID/HPRD) [PMID 12665591, 35831314]; MOB3C (BioGRID) [PMID 37536630]; MOV10 (BioGRID) [PMID 22658674]; MRE11 (BioGRID) [PMID 26344197]; MSH6 (BioGRID) [PMID 35831314]; MSL1 (BioGRID) [PMID 19650074]; MSX2 (BioGRID) [PMID 35356984]; MTA2 (BioGRID) [PMID 35831314]; MYC (IntAct/BioGRID) [PMID 14559996, 17314511, 17353931, 29467282, 35013218, 36424410]; MYCN (BioGRID) [PMID 35013218]; MYH10 (BioGRID) [PMID 35831314]; MYH9 (BioGRID) [PMID 35831314]; MYO1E (BioGRID) [PMID 35831314]; MYOD1 (IntAct/BioGRID) [PMID 35140242]; MYZAP (HPRD) [PMID 16055720]; NCAPD2 (BioGRID) [PMID 35831314]; NCAPG (BioGRID) [PMID 35831314]; NCAPH2 (BioGRID) [PMID 26344197]; NCOA1 (BioGRID) [PMID 15923603]; NCOA3 (BioGRID) [PMID 35831314]; NCOR1 (IntAct/BioGRID/HPRD) [PMID 11013263, 35831314].
SMARCC1 interacts with NEDD4 (BioGRID/HPRD) [PMID 16055720]; NFATC1 (BioGRID) [PMID 27637333]; NFATC2 (BioGRID) [PMID 27637333]; NFIX (IntAct/BioGRID) [PMID 35140242]; NMI (BioGRID) [PMID 35831314]; NONO (BioGRID) [PMID 18042045]; NOTCH1 (IntAct/BioGRID) [PMID 23022380]; NR0B2 (BioGRID) [PMID 15314177]; NR2C2 (IntAct/BioGRID) [PMID 26496610, 30463901]; NR2E1 (IntAct) [PMID 28420882]; NR3C1 (IntAct/BioGRID/HPRD) [PMID 9590696, 12917342, 28611094, 31182584]; NR4A1 (BioGRID) [PMID 19321449, 33087562]; NR5A1 (IntAct) [PMID 24635384]; NSD3 (BioGRID) [PMID 21555454]; NTRK1 (BioGRID) [PMID 25921289]; NUCKS1 (BioGRID) [PMID 35271311]; NUDT21 (HPRD) [PMID 16055720]; NUP35 (BioGRID) [PMID 32344865]; NUP43 (BioGRID) [PMID 37689310]; NXF1 (BioGRID) [PMID 22658674]; ONECUT1 (BIND) [PMID 14988562]; OTX1 (IntAct/BioGRID) [PMID 25416956]; PARP1 (DIP/BioGRID) [PMID 20130577, 34079125]; PAX6 (IntAct/BioGRID) [PMID 35140242]; PBRM1 (IntAct/DIP/BioGRID/HPRD) [PMID 11078522, 11780067, 15985610, 19650111, 20130577, 24421395 and 3 more].
SMARCC1 interacts with PDCD6 (BioGRID) [PMID 27716508]; PHF10 (IntAct/BioGRID) [PMID 22334708, 22939629, 24981860, 35271311, 35831314]; PLEKHA4 (BioGRID) [PMID 31091453]; PLSCR1 (IntAct/BioGRID) [PMID 25416956]; POLR2A (BioGRID/HPRD) [PMID 9710619, 16055720, 35831314]; POLR2B (HPRD) [PMID 16055720]; POLR2C (HPRD) [PMID 16055720]; POLR2E (HPRD) [PMID 16055720]; POLR2M (HPRD) [PMID 16055720]; POLR3A (HPRD) [PMID 16055720]; PPARG (IntAct/BioGRID) [PMID 35140242]; PPIP5K2 (IntAct/BioGRID) [PMID 32296183]; PPP1R12A (BioGRID) [PMID 35831314]; PRKN (BioGRID) [PMID 35987950]; PRMT5 (BioGRID) [PMID 14559996, 35046516, 35831314]; PRPF40A (BioGRID/HPRD) [PMID 16055720, 35831314]; PRPF8 (BioGRID/HPRD) [PMID 16055720, 28515276]; PTH1R (IntAct/BioGRID) [PMID 32296183]; RAB3GAP2 (BioGRID) [PMID 35831314]; RAB5C (IntAct/BioGRID) [PMID 26496610]; RABEP1 (BioGRID) [PMID 33961781]; RABL6 (BioGRID) [PMID 35831314]; RAD18 (BioGRID) [PMID 31076518]; RAF1 (IntAct/BioGRID) [PMID 36244648, 37045861]; RAN (BioGRID) [PMID 35831314].
SMARCC1 interacts with RAPGEF2 (HPRD) [PMID 16055720]; RAPGEF3 (HPRD) [PMID 16055720]; RBBP4 (BioGRID/HPRD) [PMID 11784859, 35831314]; RBBP5 (BioGRID) [PMID 22939629, 35831314]; RBBP7 (BioGRID/HPRD) [PMID 11784859, 35831314]; RBM25 (BioGRID) [PMID 35831314]; RBPJ (BioGRID) [PMID 36129980]; RC3H1 (BioGRID) [PMID 30209976]; RC3H2 (BioGRID) [PMID 30209976]; RCOR1 (BioGRID) [PMID 35831314]; RCOR2 (IntAct) [PMID 28420882]; RELB (IntAct/DIP/BioGRID/HPRD) [PMID 14743216, 33961781]; RHOBTB1 (BioGRID) [PMID 31871319]; RNF2 (BioGRID) [PMID 24457600]; RNF4 (BioGRID) [PMID 29180619]; RO60 (BioGRID) [PMID 35831314]; RPAP2 (HPRD) [PMID 16055720]; RPAP3 (HPRD) [PMID 16055720]; RPS3A (BioGRID/HPRD) [PMID 16055720, 35831314]; RUNX1 (BioGRID) [PMID 20506188, 28533407]; RUVBL1 (BioGRID) [PMID 35831314]; SAMD9 (BioGRID) [PMID 26344197]; SAP18 (BioGRID) [PMID 35831314]; SAP30 (BioGRID/HPRD) [PMID 11784859, 35831314]; SCYL1 (BioGRID) [PMID 35831314].
SMARCC1 interacts with SF3A1 (BioGRID/HPRD) [PMID 11013263, 16055720, 26344197, 35831314]; SF3A2 (HPRD) [PMID 16055720]; SF3B1 (HPRD) [PMID 16055720]; SF3B3 (BioGRID/HPRD) [PMID 11013263, 16055720, 35831314]; SF3B4 (HPRD) [PMID 16055720]; SFPQ (IntAct/BioGRID) [PMID 28514442, 33961781]; SIN3A (BioGRID/HPRD) [PMID 11238380, 11784859, 12453419, 15696166, 17255939, 35831314]; SIRT6 (BioGRID) [PMID 34244565]; SIRT7 (BioGRID) [PMID 22586326]; SLC15A2 (IntAct/BioGRID) [PMID 32296183]; SLC16A11 (IntAct) [PMID 28666119]; SLC3A2 (BioGRID) [PMID 35831314]; SMAD2 (IntAct/BioGRID) [PMID 16751102, 18003620, 20195357, 35831314]; SMAD3 (BioGRID) [PMID 18003620, 35831314]; SMAD4 (BioGRID) [PMID 35831314]; SMARCA1 (BioGRID) [PMID 22939629]; SMARCA2 (IntAct/BioGRID/HPRD) [PMID 8895581, 9710619, 11078522, 11238380, 12453419, 12837248 and 13 more]; SMARCA4 (IntAct/DIP/BioGRID/HPRD) [PMID 8895581, 9584200, 9845365, 9891079, 10078207, 11013263 and 34 more]; SMARCA5 (BioGRID) [PMID 22939629, 35831314]; SMARCAD1 (BioGRID) [PMID 21549307]; SMARCB1 (IntAct/BioGRID/HPRD) [PMID 8895581, 9584200, 9710619, 9744861, 10078207, 11013263 and 24 more]; SMARCC2 (IntAct/DIP/BioGRID/HPRD) [PMID 9584200, 9710619, 11013263, 11078522, 11734557, 11780067 and 16 more]; SMARCD1 (IntAct/DIP/BioGRID/HPRD) [PMID 9710619, 11078522, 11734557, 11780067, 12665591, 12837248 and 15 more]; SMARCD2 (IntAct/BioGRID/HPRD) [PMID 11780067, 12665591, 22939629, 24981860, 26344197, 35271311 and 1 more]; SMARCD3 (IntAct/DIP/BioGRID/HPRD) [PMID 9891079, 18765789, 20130577, 24981860, 26344197].
SMARCC1 interacts with SMARCE1 (IntAct/DIP/BioGRID/HPRD) [PMID 9845365, 11078522, 11734557, 11780067, 12837248, 15696166 and 18 more]; SMC2 (BioGRID) [PMID 35831314]; SMC4 (BioGRID) [PMID 35831314]; SNRNP40 (BioGRID) [PMID 37689310]; SNRNP70 (BioGRID) [PMID 35831314]; SNW1 (IntAct) [PMID 20467437]; SOX2 (IntAct/BioGRID) [PMID 21532573, 28794006, 35140242]; SOX7 (IntAct) [PMID 35016035]; SOX9 (IntAct/BioGRID) [PMID 35140242]; SP1 (BioGRID) [PMID 11018012]; SP7 (IntAct/BioGRID) [PMID 35140242]; SPAG9 (BioGRID) [PMID 35831314]; SPATA12 (IntAct/BioGRID) [PMID 32296183]; SPTAN1 (BioGRID) [PMID 35831314]; SRCAP (BioGRID) [PMID 35831314]; SRRM2 (BioGRID) [PMID 16159877]; SRSF1 (BioGRID) [PMID 35831314]; SRSF7 (HPRD) [PMID 16055720]; SS18 (IntAct/BioGRID/HPRD) [PMID 11734557, 23540691, 24981860, 26186194, 26344197, 28514442 and 1 more]; SS18L1 (BioGRID) [PMID 24981860, 26344197]; SS18L2 (BioGRID) [PMID 33961781]; SSRP1 (BioGRID) [PMID 35271311]; SSX2 (BioGRID) [PMID 24981860, 26186194, 26344197, 28514442, 33961781]; SSX2B (BioGRID) [PMID 24981860, 26186194, 26344197, 28514442, 33961781]; STAT2 (BioGRID) [PMID 12244326].
SMARCC1 interacts with STAT3 (HPRD) [PMID 17255939]; STAU1 (BioGRID) [PMID 30948266, 36232890]; STIP1 (BioGRID) [PMID 33239621]; STK11 (IntAct/BioGRID) [PMID 14676191]; STK11IP (BioGRID) [PMID 24981860]; STRIP1 (BioGRID) [PMID 35831314]; SUPT16H (BioGRID/HPRD) [PMID 12837248, 35831314]; SUZ12 (BioGRID) [PMID 27634302]; SYMPK (BioGRID) [PMID 35831314]; TAF1 (HPRD) [PMID 11780067]; TAF10 (BioGRID) [PMID 17643375]; TAF15 (BioGRID) [PMID 30962207]; TAF6 (BioGRID) [PMID 12453419, 35831314]; TBL1XR1 (BioGRID) [PMID 26344197, 35831314]; TBXT (IntAct/BioGRID) [PMID 35140242]; TERF2IP (BioGRID) [PMID 34079125]; TEX13B (BioGRID) [PMID 33961781]; THRAP3 (HPRD) [PMID 16055720]; TIMELESS (BioGRID) [PMID 35831314]; TIPARP (BioGRID) [PMID 35439318]; TLX1 (IntAct/BioGRID) [PMID 35140242]; TMOD3 (BioGRID) [PMID 26344197]; TNIP2 (BioGRID) [PMID 27609421]; TNPO1 (BioGRID) [PMID 35831314]; TNPO3 (BioGRID) [PMID 35831314].
SMARCC1 interacts with TOP1 (BioGRID) [PMID 35271311]; TOP2B (BioGRID/HPRD) [PMID 12837248, 22939629, 35831314]; TP53 (IntAct/BioGRID/HPRD) [PMID 11950834, 18303029]; TP53BP1 (BioGRID) [PMID 29656893]; TRIM25 (BioGRID) [PMID 29117863]; TRIM28 (BioGRID/HPRD) [PMID 11013263, 20508149, 29955894, 35831314]; TRIM33 (BioGRID) [PMID 35831314]; TRIM42 (IntAct/BioGRID) [PMID 32296183]; TRIM67 (BioGRID) [PMID 36215168]; TSR1 (BioGRID) [PMID 35831314]; TUBA1B (BioGRID) [PMID 35831314]; TUBB (HPRD) [PMID 11780067]; UBN1 (BioGRID) [PMID 23602572]; UFSP1 (IntAct/BioGRID) [PMID 32296183]; URI1 (HPRD) [PMID 16055720]; USP15 (BioGRID) [PMID 35831314]; USP47 (BioGRID) [PMID 35831314]; USP7 (BioGRID) [PMID 36243803]; VCP (BioGRID) [PMID 23383273, 35831314]; VDR (HPRD) [PMID 12837248]; VGLL3 (IntAct/BioGRID) [PMID 32296183]; VHL (IntAct) [PMID 17353931]; VIRMA (BioGRID) [PMID 29507755]; WBP2 (HPRD) [PMID 16055720]; WBP4 (HPRD) [PMID 16055720].
SMARCC1 interacts with WDR5 (BioGRID) [PMID 35831314]; WWOX (IntAct/BioGRID) [PMID 16055720, 24550385]; WWP2 (BioGRID) [PMID 31048545, 33961781]; YAP1 (BioGRID) [PMID 27684187, 30472188]; YBX1 (HPRD) [PMID 16055720]; YLPM1 (BioGRID) [PMID 26344197]; ZNF330 (BioGRID) [PMID 34079125]; ZNF581 (IntAct/BioGRID) [PMID 32296183]; ZRANB1 (BioGRID) [PMID 35944360].
SMARCC1 is in a complex with ACTB (IntAct/CORUM) [PMID 9843504, 9845365, 10884406, 11073988, 11078522, 11790558 and 12 more]; ACTG1 (CORUM) [PMID 11078522]; ACTL6A (IntAct/CORUM) [PMID 8895581, 9710619, 9843504, 9845365, 10884406, 10943845 and 22 more]; ACTL6B (IntAct/CORUM) [PMID 9843504, 9845365, 10884406, 11073988, 11078522, 11790558 and 9 more]; ARID1A (IntAct/CORUM) [PMID 8895581, 9584200, 9843504, 9845365, 10884406, 10943845 and 17 more]; ARID1B (IntAct/CORUM) [PMID 9843504, 9845365, 10884406, 11073988, 11078522, 11790558 and 8 more]; ARID2 (IntAct/CORUM) [PMID 8895581, 9843504, 9845365, 10884406, 11073988, 11078522 and 8 more]; ARID4B (CORUM) [PMID 11784859]; BANF2 (CORUM) [PMID 17620012]; BAZ1B (CORUM) [PMID 12837248]; BCL7A (IntAct) [PMID 9843504, 9845365, 10884406, 11073988, 11790558, 12620226 and 7 more]; BCL7B (IntAct) [PMID 9843504, 9845365, 10884406, 11073988, 11790558, 12620226 and 7 more]; BCL7C (IntAct) [PMID 9843504, 9845365, 10884406, 11073988, 11790558, 12620226 and 7 more]; BICRA (IntAct) [PMID 9843504, 11790558, 12620226, 14681455, 23644491, 28408647 and 3 more]; BICRAL (IntAct) [PMID 9843504, 11790558, 12620226, 14681455, 23644491, 28408647 and 3 more]; BRCA1 (CORUM) [PMID 10943845]; BRD7 (IntAct/CORUM) [PMID 9843504, 9845365, 10884406, 11073988, 11790558, 12620226 and 5 more]; BRD9 (IntAct) [PMID 9843504, 11790558, 12620226, 14681455, 23644491, 28408647 and 3 more]; CARM1 (CORUM) [PMID 14729568]; CCNC (CORUM) [PMID 9710619]; CCNH (CORUM) [PMID 9710619]; CDK8 (CORUM) [PMID 9710619]; CHAF1A (CORUM) [PMID 12837248]; CHD3 (CORUM) [PMID 12453419]; CHD4 (CORUM) [PMID 16217013, 17620012].
SMARCC1 is in a complex with CPSF2 (CORUM) [PMID 12453419]; CREBBP (CORUM) [PMID 9584200, 16751102]; DPF1 (IntAct) [PMID 9843504, 9845365, 10884406, 11073988, 11790558, 12620226 and 5 more]; DPF2 (IntAct/CORUM) [PMID 9843504, 9845365, 10884406, 11073988, 11790558, 12620226 and 5 more]; DPF3 (IntAct) [PMID 9843504, 9845365, 10884406, 11073988, 11790558, 12620226 and 5 more]; DPY30 (CORUM) [PMID 17620012]; DRAP1 (CORUM) [PMID 9710619]; EFTUD2 (CORUM) [PMID 12453419]; EMD (CORUM) [PMID 17620012]; EP300 (CORUM) [PMID 9584200]; GATAD2B (CORUM) [PMID 16217013]; GTF2B (CORUM) [PMID 9710619]; GTF2E1 (CORUM) [PMID 9710619]; GTF2F1 (CORUM) [PMID 9710619]; GTF2H1 (CORUM) [PMID 9710619]; H3C1 (CORUM) [PMID 17620012]; H3C10 (CORUM) [PMID 17620012]; H3C11 (CORUM) [PMID 17620012]; H3C12 (CORUM) [PMID 17620012]; H3C2 (CORUM) [PMID 17620012]; H3C3 (CORUM) [PMID 17620012]; H3C4 (CORUM) [PMID 17620012]; H3C6 (CORUM) [PMID 17620012]; H3C7 (CORUM) [PMID 17620012]; H3C8 (CORUM) [PMID 17620012].
SMARCC1 is in a complex with HDAC1 (CORUM) [PMID 11238380, 11784859, 12453419, 16217013, 17620012]; HDAC2 (CORUM) [PMID 11238380, 11784859, 12453419, 14559996, 16217013]; HDAC3 (CORUM) [PMID 11013263, 17620012]; HNRNPC (CORUM) [PMID 16217013]; ING1 (CORUM) [PMID 11784859]; KDM1A (CORUM) [PMID 12453419]; KMT2A (CORUM) [PMID 12453419]; LMNB1 (CORUM) [PMID 17620012]; MBD2 (CORUM) [PMID 16217013]; MBD3 (CORUM) [PMID 12453419, 16217013]; MED21 (CORUM) [PMID 9710619]; MED4 (CORUM) [PMID 17620012]; MLLT1 (CORUM) [PMID 12665591]; MTA2 (CORUM) [PMID 12453419, 16217013]; NCOA3 (CORUM) [PMID 16751102]; NCOR1 (CORUM) [PMID 11013263]; NMI (CORUM) [PMID 17620012]; PBRM1 (IntAct/CORUM) [PMID 8895581, 9843504, 9845365, 10884406, 11073988, 11078522 and 8 more]; PCSK4 (CORUM) [PMID 9710619]; PHF10 (IntAct/CORUM) [PMID 9843504, 9845365, 10884406, 11073988, 11790558, 12620226 and 6 more]; POLR2A (CORUM) [PMID 9710619]; PRMT5 (CORUM) [PMID 11238380, 14559996, 21447565]; RAN (CORUM) [PMID 12453419]; RBBP4 (CORUM) [PMID 11238380, 11784859, 12453419, 16217013]; RBBP5 (CORUM) [PMID 12453419].
SMARCC1 is in a complex with RBBP7 (CORUM) [PMID 11784859, 12453419]; RBL1 (CORUM) [PMID 17620012]; RBL2 (CORUM) [PMID 17620012]; RCOR1 (CORUM) [PMID 17620012]; SAP18 (CORUM) [PMID 11784859, 12453419, 17620012]; SAP30 (CORUM) [PMID 11784859, 12453419]; SCYL1 (CORUM) [PMID 14729568]; SF3A1 (CORUM) [PMID 11013263]; SF3B3 (CORUM) [PMID 11013263]; SIN3A (CORUM) [PMID 11238380, 11784859, 12453419, 14559996]; SMAD2 (CORUM) [PMID 16751102]; SMAD3 (CORUM) [PMID 16751102]; SMAD4 (CORUM) [PMID 16751102]; SMARCA2 (IntAct/CORUM) [PMID 8895581, 9710619, 9843504, 9845365, 10884406, 10943845 and 18 more]; SMARCA4 (IntAct/CORUM) [PMID 8895581, 9584200, 9843504, 9845365, 10884406, 10943845 and 24 more]; SMARCA5 (CORUM) [PMID 12453419]; SMARCB1 (IntAct/CORUM) [PMID 8895581, 9584200, 9710619, 9843504, 9845365, 10884406 and 23 more]; SMARCC2 (IntAct/CORUM) [PMID 8895581, 9584200, 9710619, 9843504, 9845365, 10884406 and 25 more]; SMARCD1 (IntAct/CORUM) [PMID 8895581, 9710619, 9843504, 9845365, 10884406, 11073988 and 20 more]; SMARCD2 (IntAct/CORUM) [PMID 9843504, 9845365, 10884406, 10943845, 11073988, 11238380 and 11 more]; SMARCD3 (IntAct/CORUM) [PMID 9843504, 9845365, 10884406, 11073988, 11238380, 11790558 and 6 more]; SMARCE1 (IntAct/CORUM) [PMID 8895581, 9710619, 9843504, 9845365, 10884406, 10943845 and 18 more]; SPTAN1 (CORUM) [PMID 17620012]; SRCAP (CORUM) [PMID 11013263]; SS18 (IntAct) [PMID 9843504, 11790558, 12620226, 14681455, 23644491, 28408647 and 3 more].
SMARCC1 is in a complex with SUPT16H (CORUM) [PMID 12837248]; SYMPK (CORUM) [PMID 12453419]; TAF1 (CORUM) [PMID 12453419]; TAF12 (CORUM) [PMID 12453419]; TAF6 (CORUM) [PMID 12453419]; TAF9 (CORUM) [PMID 12453419]; TBL1XR1 (CORUM) [PMID 17620012]; TBL1Y (CORUM) [PMID 17620012]; TBP (CORUM) [PMID 9710619, 12453419]; TOP2B (CORUM) [PMID 12837248]; TRIM28 (CORUM) [PMID 11013263, 17620012]; TRIM33 (CORUM) [PMID 16751102]; VDR (CORUM) [PMID 12837248]; WDR5 (CORUM) [PMID 12453419].